Disease: infantile liver failure syndrome
Species: Rattus norvegicus
Database: Rat Genome Database disease ontology annotations
Description: A syndrome that is characterized by acute liver failure, that occurs in the first year of life, which manifests with failure to thrive, hypotonia, moderate global developmental delay, seizures, abnormal liver function tests, microcytic anemia and elevated serum lactate.
Identifier: DOID:0080716
Parent terms: is a syndrome; is a Acute Liver Failure
Child terms with annotated genes: infantile liver failure syndrome 1 (1); Infantile Liver Failure Syndrome 2 (1); Infantile Liver Failure Syndrome 3 (1)
Evidence codes: ISO sequence orthology

Genes annotated directly (2):
- Nbas (NBAS subunit of NRZ tethering complex): ISO from ClinVar PMID:24033266
- Trmu (tRNA mitochondrial 2-thiouridylase): ISO PMID:19732863

Further genes annotated to more specific terms (2):
- Lars1 (leucyl-tRNA synthetase 1)
- Rint1 (RAD50 interactor 1)
